Organism: Homo sapiens
Source: Harmonizome dataset DISEASES Text-mining Gene-Disease Association Evidence Scores
Set type: disease
Association: gene-disease associations from automated text-mining of biomedical literature
Measurement: association by text-mining

Genes (130):
COL3A1, COL5A1, TNXB, TNXA, COL5A2, B4GALT7, PLOD1, COL1A2, ZNF469, SLC39A13, PRDM5, COL1A1, COL5A3, FKBP14, B3GALT6, PLOD3, CHST14, DCN, FBN1, ADAMTS2, ADAMTS4, BGN, TNR, ASNSD1, NEMP2,
WDR75, AKAP19, MFSD6, ANKAR, OSGEPL1, PLOD2, TNC, DIRC1, LOX, LAX1, CARD16, TGFBR1, COL2A1, FAM20B, ACAD8, FN1, DSEL, CTXN2, CYP21A2, PPIB, NAB1, ACTA2, ORMDL1, INPP1, HIBCH,
PITX1, FLNA, TGFBR2, FMOD, ACADSB, PCOLCE, GULP1, ROGDI, ADAMTS14, AUH, ADAMTS20, ELN, BMP1, KCNB1, DCAF7, MFAP5, LUM, ARFGEF2, CTSC, LHX1, SLC24A5, COL11A1, ADAMTS10, ATP7A, HMGCS2,
ZKSCAN7, COL8A2, GALNS, CHD1, WRNIP1, CEP104, DYRK1B, SLC39A6, SLC25A16, ADGRG1, RXRA, ADAMTS5, NELL1, B4GALT1, MSH5, FBN2, B4GALT6, TRIM47, FKBP10, MPI, HYAL1, HSD17B10, SUOX, RAD21, SPAM1,
MSTN, KIF21A, CFP, CP, MC1R, KCNQ3, TRPS1, ATP6V0A2, DUT, KRT9, COL11A2P1, COL11A2, COL6A2, SERPINH1, DSE, MYEF2, THBS2, ADAMTS1, MATK, F5, TREX1, PMM2, DHX9, SLC12A1, CSN3,
BCS1L, PITX2, FOXO1, MNX1, GLB1

Set: ehlers-danlos syndrome
A collagen disease and a monogenic disease that is characterized by extremely flexible joints, elastic skin, and excessive bruising caused by a heritable defect in collagen synthesis, which leads to marked healing difficulties. EDS has five cardinal signs, which may be present to some degree in all of the subtypes. These five cardinal signs are skin fragility, blood vessel fragility, skin hyperelasticity, joint hypermobility, and characteristic subcutaneous nodules. (Human Disease Ontology, DOID_13359)
